# Splicing factor NOVA regulated synaptic proteins

Organism: Homo sapiens
Source: Harmonizome dataset WikiPathways Pathways 2024
Set type: pathway
Association: protein-pathway associations from curated pathways
Measurement: association by literature curation

Genes (42):
GABBR2, GRIN1, PLCB4, MAPK9, MAP4, EPB41L3, GRIK2, GABRG2, EPB41, STXBP2, RAP1GAP, GPHN, KCNQ2, NCDN, TERF2IP, CSN3, CAV2, CDH2, CADM1, EPB41L2, DAB1, APLP2, ATP2B1, PRKCZ, CADM3,
NEO1, NTNG1, CLASP1, CASK, CAMK2G, CHL1, ANK3, CLSTN1, EFNA5, STX2, AGRN, SNW1, MAPK4, GRIN2B, KCNMA1, KCNJ6, EPB41L1

Link: https://www.wikipathways.org/pathways/WP4148.html
